# Colon VACO 4A PDB:201062 VACO 4A CRC65

Organism: Homo sapiens
Source: Enrichr library ProteomicsDB 2020
Set type: proteins with high abundance in a cell line or tissue by mass spectrometry
Resource: https://www.proteomicsdb.org/

Genes (493):
FSD1L, CLINT1, TJP2, CHDH, SCIN, TMCO4, NUDT15, WDR45B, LPCAT2, SCLY, PKIB, ARFIP2, GTF2IRD1, ENTPD5, AGR2, HDHD3, MYO1A, HYI, PLEKHA6, MPLKIP, MUC13, ANKRD22, CHMP4C, TMEM161B, PCMTD1,
SCYL3, ZKSCAN1, CGREF1, SQLE, ST14, PLXNA2, GPT2, STC2, MGAT4B, CDH17, DLAT, TM9SF3, FAM20B, CHCHD10, ARHGAP39, ADCK1, EPHX2, TMEM223, UBE3B, PRDX5, NEO1, BCOR, TMEM87A, TTC21B, SOX9,
MZT1, GCHFR, CES2, AUH, NAAA, DCAF11, LACTB2, USP54, TEP1, CAMSAP3, MAPK13, METTL17, ACY1, SNX14, EPB41L2, GATC, WDR13, EPHB3, DOCK6, MED7, EBAG9, FUT4, AIFM2, WLS, ZDHHC13,
KIF13B, AHDC1, LLGL2, UBAC2, DHRS11, CPT1A, CISD1, ACLY, DLD, PPIP5K1, SLC12A2, NIPA1, PANK1, TPD52, LRP10, WASL, TMEM59, SREBF2, GOT1, SULT1A3, DDAH1, GNPTAB, POMP, ZNRF2, CDK8,
TSPAN1, NCOA6, PRR15, NEK3, EIF5A2, EPC1, GSTK1, TMEM141, MYO5B, SFXN4, HEXB, ANXA13, EPB41L4B, GAB1, MYO7B, PLOD2, TMEM135, POLRMT, PCSK9, ABL2, ME1, FRK, CNNM4, SLC30A5, LIAS,
TNRC6C, TTC38, KRTCAP3, ACP6, TSC22D1, EPS8L2, LPCAT4, DDC, ECHS1, PPP1R13B, LTBR, SNX33, PCDH1, ERO1A, ASL, SHROOM1, STARD13, PLEK2, ELF3, DHX32, SLC25A36, BCAS1, SLC5A6, TSKU, FZD6,
TM9SF2, ITM2C, PCBD1, ZNF511, PDYN, RIPK3, TADA1, SUCLA2, ESRRA, ATP8B1, MARS2, ERMP1, TNFRSF10A, TMEM68, SIK2, AKR7A3, DENND4C, EPHA1, VPS54, MTG1, ZNF773, D2HGDH, PHYH, CUX1, AGMAT,
HEPH, PTK2, COG3, CAPN5, ACTR3B, ATF2, POLI, NBEAL1, CSTB, EPCAM, IGFBP2, ACSL5, ZNF316, REST, SIAE, NUBPL, TSPAN6, IARS2, RAVER2, ELMO3, AGPAT2, CKMT1B, TMEM123, MRPS33, SCD,
WASH6P, PAPSS2, KDM1B, MCTP2, SCRIB, ERAL1, ERCC5, BPHL, TST, ACOT11, KRT20, SFXN5, DMXL2, TYW5, SEC22A, RALGPS2, CASK, RGL2, PYCR3, PPP1R1B, MIPEP, MTRF1, ACSS2, CPNE2, HPDL,
CHPT1, ARSL, OCLN, SHC1, QPCT, HMGCS2, DECR2, RAD17, FERMT1, QSOX1, VPS13B, RALGAPA2, AK3, ABHD6, PGAM1, NDRG2, HNMT, SLC35A3, SPINT2, ENOSF1, DGKE, RAD9A, BARD1, SRI, SLC37A4,
MPP7, ATP5ME, CANT1, SLC30A6, TBX3, ALG5, LGALS4, ACSL1, FXYD3, GOLM1, DCAF10, ADCK5, HMGCS1, STBD1, ENGASE, ACAA2, RHOB, CCDC6, FEZ2, CASZ1, IFITM3, MMAB, ARHGEF10L, GGH, CKB,
PFKFB2, ARHGAP32, MTRF1L, COXFA4L3, TRERF1, MRPL33, PTPRK, ARHGEF40, ARHGEF35, IDH1, MACROD1, CEACAM5, RALGAPA1, NDEL1, MAF1, SLC67A1, GALM, KIF1B, LPIN2, LBR, HTATIP2, AKR1B10, LRRC1, CLYBL, MANSC1,
KLF5, LENG9, PHF21A, PCCA, LYST, ENTPD6, TATDN1, FCER1G, NEU1, DIP2A, TMEM41B, ITGB8, ALDH2, PLIN2, ZDHHC6, MYH14, ANKS4B, EPS8L3, PARP4, SSH2, TCEA3, S100A14, CCNYL1, PAFAH1B2, GPA33,
RSBN1L, SELENBP1, MED21, SULT2B1, DGAT1, GEMIN2, FHIP1B, ACAD10, TARBP1, GIPC2, SCAP, CDC50B, MTFR1, GPRC5C, GPSM2, IRF6, MRPL42, EPHB2, KBTBD11, SORD, TMED4, FDPS, KIAA1191, PIK3C2B, BPNT1,
PYGL, STEAP2, AKR1C3, MDK, REPIN1, FAM162A, PRR15L, ERP44, ETFB, MARVELD2, PLS1, MAOA, AMACR, TSPAN15, FBXO11, VIL1, SHMT1, PARS2, MYO15B, PEDS1, NSMAF, GRAMD4, ACAT1, RALGAPB, APLP2,
FKBP3, FABP1, TACC2, SLC12A7, DBI, HAAO, DIAPH2, MLXIP, CEACAM6, ABL1, SLC27A2, RIN2, GALNT3, PTGR2, LPIN3, CHCHD7, ACSM3, LGALS3, LSR, GPHN, CTH, ZBTB2, TMEM128, HSPE1, PIGO,
COG2, TTC19, SLC26A6, PCCB, NDRG1, DARS2, ALDOC, CLDN3, JPH1, SDCBP, NDFIP2, PNPO, NUDCD1, TRIM2, ABCB1, TMEM164, NIPSNAP2, MLX, GOLGA5, CYC1, MTHFSD, PCK1, CDH1, CNIH4, RPUSD2,
IDH2, EHHADH, ZBTB7B, CBFA2T2, CTNND1, IRS2, ARHGEF16, PALD1, AKAP1, ARHGEF5, OGDH, C9orf40, DHRS7, VPS37C, CYB5B, PRSS8, SENP6, HSP90AA5P, SORL1, LATS1, GFPT1, TMEM120A, CMTM4, MRM1, LSS,
ABCC3, ACOT13, MICALL2, CAB39L, ANTXR2, MED13, ADAT1, GRHL2, UGDH, KDM3A, TRIM47, DGKH, TMEM168, NUDT14, NCOA2, THEM6, P2RX4, ASS1, PKP3, LARP6, CYP51A1, RAB2A, HNF4A, IRF2BP2, FAAP100,
ABHD14B, GPS2, NKIRAS2, CA12, HSD17B12, CEACAM1, RNPEP, TMLHE, DTX2, FCHO2, ARHGAP5, PBLD, MCL1, SYPL1, TMT1B, BSPRY, PAFAH2, OPLAH
